Set: etodolac
Species: Homo sapiens
Database: Harmonizome dataset Guide to Pharmacology Chemical Ligands of Receptors
Description: A monocarboxylic acid that is acetic acid in which one of the methyl hydrogens is substituted by a 1,8-diethyl-1,3,4,9-tetrahydropyrano[3,4-b]indol-1-yl moiety. A preferential inhibitor of cyclo-oxygenase 2 and non-steroidal anti-inflammatory, it is used for the treatment of rheumatoid arthritis and osteoarthritis, and for the alleviation of postoperative pain. Administered as the racemate, only the (S)-enantiomer is active. (Chemical Entities of Biological Interest Ontology, CHEBI_4909)
Link: http://www.guidetopharmacology.org/GRAC/LigandDisplayForward?ligandId=7185
Set type: ligand (chemical)
Association: receptor-ligand (chemical) associations by expert curation
Measurement: association by literature curation

Genes (1):
- PTGS2 (prostaglandin-endoperoxide synthase 2)
